# N-acetylneuraminate lyase activity

Organism: Rattus norvegicus
Source: Gene Ontology annotations
Aspect: molecular function
Evidence codes: IBA biological aspect of ancestor; IEA electronic annotation; ISO sequence orthology; ISS sequence or structural similarity

Catalysis of the reaction: N-acetylneuraminate = N-acetyl-D-mannosamine + pyruvate.

Genes annotated directly (1):
- Npl (N-acetylneuraminate pyruvate lyase): enables, IEA; ISS; IBA; ISO

Identifier: GO:0008747
Parent terms: is a oxo-acid-lyase activity
